# ZNF853 (zinc finger protein 853)

Organism: Homo sapiens
Source: ChEA3 tissue library, retina
Content: genes co-expressed with the factor in samples of this tissue

Co-expressed genes (300):
FAAH, CSPG5, TMEM86A, GDPD5, CACFD1, ABHD14A, ZNF672, SLC45A4, PHYHD1, CERS4, C16orf96, PGAM2, P4HTM, AQP11, ZDHHC4, DIPK1B, IPO13, SELENOW, CYB5R1, TMEM8B, NECTIN1, RPRM, SPTBN2, SLC7A4, OGDHL,
CNNM3, CNMD, CAMSAP3, MPP2, LRRC43, HSD17B8, POMGNT2, CLDN3, IFTAP, TUBB4A, ADAMTSL2, CFAP90, SESN3, TMEM37, HDAC11, TM7SF2, LRRN2, ASPNAT, FAM53B, CYP27A1, MYO7A, BBS1, PIP5K1C, WBP1, NUDT14,
PPP1R13B, BTD, C16orf86, SFTPD, LMF1, GDF11, APLP1, TTYH2, FUZ, ARV1, ACP5, FAM174B, CDO1, BAIAP2, GDF1, SNTA1, PRKCQ, SLC46A1, PCDHGA3, CDKN1C, TMEM151A, SLC29A4, TPRN, AXIN2, KCND2,
TMEM9, LARGE2, CERS1, PPARGC1A, LHX2, SLC6A8, IFT122, PTGDS, UQCRB, SLC45A2, TMEM205, TYR, RHOBTB2, CYB5R2, ECHDC3, MFRP, NME5, CISD1, TSTD1, OPCML, REEP5, TSPAN9, UNC5B, PDPN, COL9A3,
SCAP, TMEM255A, SEMA4A, RENBP, KLHDC8B, GSX2, TTLL4, DMAC1, TMEM94, GPSM1, ASPG, AC004754.3, BAIAP2L2, NTNG1, SFRP5, SULF1, TMEM98, MEIS3P2, SMIM1, COX4I2, CHKA, PLCD1, BTC, ZNF511-PRAP1, PTK2B,
KCNQ4, UNC13D, KCNQ1, MYBPHL, SERPINF2, NDUFB5, CHADL, NMNAT3, CA11, SLC16A8, PAK6, RHBDD2, TEX2, NANOS1, PYGM, TUBA8, SOSTDC1, MAN1C1, GGACT, PDK2, DNAJC4, ACO2, POMZP3, KANK1, HIGD2A,
TRAPPC6A, AK8, PLD5, CBX3P7, HACL2, DENND1A, LIPE, SARDH, TOMM7, TRAPPC9, NYX, ESPNL, OCA2, CSF1R, AC007325.2, VPS26B, SOX10, KLK11, CA4, DMRTC1B, METTL24, ABCB9, PRMT6, LMBRD1, NDUFB4,
TMEM125, PMEL, CYP2W1, AC007325.4, NDN, OR7E14P, AMT, CDH3, INPP5K, RAMP1, UNC5D, SLC7A8, EXTL3, PRSS33, ADRA2C, SCARB1, MFAP3L, PLTP, GSTP1, ENTPD8, RNF13, DCAKD, ST6GALNAC2, BMP7, FAM78B,
SLC5A6, CDK18, MYRF, TMEM59, PTH, RAB4A, ABCA2, THTPA, AC093787.1, IP6K1, GTF2IRD1, FN3K, LYRM9, FAM124A, CLDN19, OSBPL1A, SLC16A1, SIRT2, FLRT1, TXNDC11, RDH5, ERMN, SLC26A11, ST3GAL4, LCN10,
GPR143, LHFPL6, DPP7, SLC24A5, LRCOL1, IGFALS, EPB41L4B, DUSP4, GARIN5A, BBLN, DAAM2, TOM1, NDUFA3, TTR, CRISPLD1, CPZ, PPP1R14A, CLYBL, RASGEF1A, SLC2A1, PLXNB1, ADAD2, LDHAL6EP, RNF103, ECSIT,
HLA-U, CLCN2, CAND2, CCDC28B, ACOX2, SLC22A8, TCEA1P3, TNFRSF14, EMC10, RGN, TEX264, FAM178B, CDHR5, C17orf107, MAGEH1, PLA2G6, SERPINF1, SMARCE1P5, TSPAN10, UPK3A, EHD3, ASB12, SLC39A12, EBF4, LCN12,
PHETA2, PGAP3, TMEM38A, COX7A2L, AGBL5, ZMYND15, GHDC, ATPAF1, COX7C, ITGB4, VPREB3, LGALS3BP, TSPAN15, NHLRC1, TMEM139, ITPK1, IL34, PPFIBP2, COQ10A, PRAP1, SLC9B2, FRZB, NPAS1, HDHD3, RPL37P15
